Organism: Homo sapiens
Source: miEAA, GO Annotations indirect mature

microRNAs (62):
hsa-miR-5011-5p, hsa-miR-6837-5p, hsa-miR-5692b, hsa-miR-4726-3p, hsa-miR-581, hsa-miR-642b-5p, hsa-miR-4446-5p, hsa-miR-125b-5p, hsa-miR-656-3p, hsa-miR-3924, hsa-miR-1915-3p, hsa-miR-603, hsa-miR-1470, hsa-miR-6764-5p, hsa-miR-374b-5p, hsa-miR-6840-3p, hsa-miR-329-3p, hsa-miR-7973, hsa-miR-2276-5p, hsa-miR-8485, hsa-miR-515-5p, hsa-miR-4685-5p, hsa-miR-3145-3p, hsa-miR-6729-5p, hsa-miR-5695,
hsa-miR-6808-3p, hsa-miR-153-5p, hsa-miR-3667-3p, hsa-miR-25-3p, hsa-miR-369-3p, hsa-miR-519e-5p, hsa-miR-1250-3p, hsa-miR-6892-3p, hsa-miR-4649-5p, hsa-miR-7113-5p, hsa-miR-4469, hsa-miR-32-5p, hsa-miR-188-5p, hsa-miR-5692c, hsa-miR-331-3p, hsa-miR-29b-1-5p, hsa-miR-3691-3p, hsa-miR-374a-5p, hsa-miR-758-3p, hsa-miR-367-3p, hsa-miR-92b-3p, hsa-miR-642a-5p, hsa-miR-4719, hsa-miR-363-3p, hsa-miR-6844,
hsa-miR-6866-3p, hsa-miR-1277-5p, hsa-miR-218-1-3p, hsa-miR-92a-3p, hsa-miR-3713, hsa-miR-4667-3p, hsa-miR-3941, hsa-miR-6734-3p, hsa-miR-190a-3p, hsa-miR-599, hsa-miR-362-3p, hsa-miR-519d-5p

microRNA set: positive regulation of pattern recognition receptor signaling pathway (GO:0062208)
